# spermatogenic failure 16

Organism: Caenorhabditis elegans
Source: Alliance of Genome Resources disease annotations
Evidence codes: IEA electronic annotation

A male infertility due to acephalic spermatozoa that is characterized by autosomal recessive inheritance of acephalic spermatozoa that has material basis in mutation in the SUN5 gene on chromosome 20q11.

Associated genes (1):
- sun-1 (Sun domain-containing protein 1): implicated via orthology, IEA based on SUN5 (Hsa)

Identifier: DOID:0070184
Synonyms: SPGF16
Parent terms: is a autosomal recessive disease; is a male infertility due to acephalic spermatozoa
